# RNA transport

Organism: Mus musculus
Source: Gene Ontology annotations
Aspect: biological process
Evidence codes: IBA biological aspect of ancestor; IDA direct assay; IEA electronic annotation; ISO sequence orthology; ISS sequence or structural similarity

The directed movement of RNA, ribonucleic acids, into, out of or within a cell, or between cells, by means of some agent such as a transporter or pore.

Genes annotated directly (5):
- Ckap5 (cytoskeleton associated protein 5): involved in, ISS
- Hnrnpa2b1 (heterogeneous nuclear ribonucleoprotein A2/B1): involved in, ISS; ISO; IEA
- Sidt1 (SID1 transmembrane family, member 1): involved in, IBA
- Sidt2 (SID1 transmembrane family, member 2): involved in, IDA PMID:27046251; IDA PMID:28277980; IBA; IEA; 1 more
- Ybx1 (Y box protein 1): involved in, ISS; IEA; ISO

Further genes annotated to more specific terms (103):
- 1700009N14Rik (RIKEN cDNA 1700009N14 gene)
- Alyref (Aly/REF export factor)
- Alyref2 (Aly/REF export factor 2)
- Alyreffm1 (Aly/REF export factor family member 1)
- Alyreffm10 (Aly/REF export factor family member 10)
- Alyreffm3 (Aly/REF export factor family member 3)
- Arc (activity regulated cytoskeletal-associated protein)
- Borcs5 (BLOC-1 related complex subunit 5)
- Casc3 (exon junction complex subunit)
- Chtop (chromatin target of PRMT1)
- Cpeb1 (cytoplasmic polyadenylation element binding protein 1)
- Ddx19a (DEAD box helicase 19a)
- Ddx25 (DEAD box helicase 25)
- Ddx39a (DEAD box helicase 39a)
- Ddx39b (DEAD box helicase 39b)
- Eif4a3 (eukaryotic translation initiation factor 4A3)
- Eif4a3l1 (eukaryotic translation initiation factor 4A3 like 1)
- Eif4a3l2 (eukaryotic translation initiation factor 4A3 like 2)
- Eif4e (eukaryotic translation initiation factor 4E)
- Eny2 (ENY2 transcription and export complex 2 subunit)
- Fmr1 (fragile X messenger ribonucleoprotein 1)
- Fxr1 (FMR1 autosomal homolog 1)
- Fxr2 (FMR1 autosomal homolog 2)
- Fyttd1 (forty-two-three domain containing 1)
- Gle1 (GLE1 RNA export mediator)
- Hnrnpa3 (heterogeneous nuclear ribonucleoprotein A3)
- Htt (huntingtin)
- Iws1 (IWS1, SUPT6 interacting protein)
- Kif5c (kinesin family member 5C)
- Kpnb1 (karyopherin subunit beta 1)
- Magoh (mago homolog, exon junction complex core component)
- Magohb (mago homolog B, exon junction complex core component)
- Mapt (microtubule-associated protein tau)
- Mcm3ap (minichromosome maintenance complex component 3 associated protein)
- Mettl1 (methyltransferase 1, tRNA methylguanosine)
- Mettl14 (methyltransferase 14, N6-adenosine-methyltransferase subunit)
- Mettl3 (methyltransferase 3, N6-adenosine-methyltransferase complex catalytic subunit)
- Mrpl18 (mitochondrial ribosomal protein L18)
- Ncbp1 (nuclear cap binding protein subunit 1)
- Ncbp2 (nuclear cap binding protein subunit 2)
- Ncbp3 (nuclear cap binding subunit 3)
- Nup107 (nucleoporin 107)
- Nup133 (nucleoporin 133)
- Nup153 (nucleoporin 153)
- Nup155 (nucleoporin 155)
- Nup160 (nucleoporin 160)
- Nup188 (nucleoporin 188)
- Nup214 (nucleoporin 214)
- Nup62 (nucleoporin 62)
- Nup62cl (nucleoporin 62 C-terminal like)
- Nup85 (nucleoporin 85)
- Nup88 (nucleoporin 88)
- Nup93 (nucleoporin 93)
- Nup98 (nucleoporin 98)
- Nxf1 (nuclear RNA export factor 1)
- Nxf2 (nuclear RNA export factor 2)
- Nxf3 (nuclear RNA export factor 3)
- Nxf7 (nuclear RNA export factor 7)
- Nxt1 (NTF2-related export protein 1)
- Nxt2 (nuclear transport factor 2-like export factor 2)
- Pabpn1 (poly(A) binding protein, nuclear 1)
- Pcid2 (PCI domain containing 2)
- Peg10 (paternally expressed 10)
- Phax (phosphorylated adaptor for RNA export)
- Pnpt1 (polyribonucleotide nucleotidyltransferase 1)
- Poldip3 (polymerase (DNA-directed), delta interacting protein 3)
- Pom121 (nuclear pore membrane protein 121)
- Pom121l2 (POM121 transmembrane nucleoporin like 2)
- Qki (quaking, KH domain containing RNA binding)
- Rae1 (ribonucleic acid export 1)
- Ran (RAN, member RAS oncogene family)
- Rasl2-9 (RAS-like, family 2, locus 9)
- Rbm15b (RNA binding motif protein 15B)
- Rbm33 (RNA binding motif protein 33)
- Rbm8a (RNA binding motif protein 8a)
- Rftn1 (raftlin lipid raft linker 1)
- Rftn2 (raftlin family member 2)
- Sarnp (SAP domain containing ribonucleoprotein)
- Sem1 (SEM1, 26S proteasome complex subunit)
- Slbp (stem-loop binding protein)
- Snupn (snurportin 1)
- Srsf3 (serine and arginine-rich splicing factor 3)
- Ssb (small RNA binding exonuclease protection factor La)
- Tgfbr2 (transforming growth factor, beta receptor II)
- Thoc1 (THO complex 1)
- Thoc2 (THO complex 2)
- Thoc2l (THO complex subunit 2-like)
- Thoc3 (THO complex 3)
- Thoc5 (THO complex 5)
- Thoc6 (THO complex 6)
- Thoc7 (THO complex 7)
- Tomm20 (translocase of outer mitochondrial membrane 20)
- Tomm20l (translocase of outer mitochondrial membrane 20-like)
- Tpr (translocated promoter region, nuclear basket protein)
- Tst (thiosulfate sulfurtransferase, mitochondrial)
- Xpo1 (exportin 1)
- Xpo5 (exportin 5)
- Xpot (exportin, tRNA (nuclear export receptor for tRNAs))
- Ythdc1 (YTH domain containing 1)
- Zc3h11a (zinc finger CCCH type containing 11A)
- Zc3h11d (zinc finger CCCH-type containing 11D)
- Zfp36 (zinc finger protein 36)
- Zfp36l1 (zinc finger protein 36, C3H type-like 1)

Identifier: GO:0050658
Parent terms: is a nucleic acid transport; is a establishment of RNA localization
Child terms with annotated genes: RNA import into nucleus (6); RNA export from nucleus (78); dsRNA transport (2); RNA import into mitochondrion (5); mRNA transport (80); rRNA transport (3); snRNA transport (8); tRNA transport (5); miRNA transport (3)
